Organism: Rattus norvegicus
Source: miEAA, miRWalk GO mature

microRNAs (8):
rno-miR-30c-5p, rno-miR-30e-5p, rno-miR-132-3p, rno-miR-30b-5p, rno-miR-7a-5p, rno-miR-30a-5p, rno-miR-127-3p, rno-miR-30d-5p

microRNA set: GO0008104 protein localization
